# JAM3

Organism: Homo sapiens
Source: Harmonizome dataset Pathway Commons Protein-Protein Interactions
Set type: interacting protein
Association: protein-protein associations from low-throughput or high-throughput protein-protein interaction data
Measurement: association by data aggregation

junctional adhesion molecule 3. Tight junctions represent one mode of cell-to-cell adhesion in epithelial or endothelial cell sheets, forming continuous seals around cells and serving as a physical barrier to prevent solutes and water from passing freely through the paracellular space. The protein encoded by this immunoglobulin superfamily gene member is localized in the tight junctions between high endothelial cells. Unlike other proteins in this family, the this protein is unable to adhere to leukocyte cell lines and only forms weak homotypic interactions. The encoded protein is a member of the junctional adhesion molecule protein family and acts as a receptor for another member of this family. A mutation in an intron of this gene is associated with hemorrhagic destruction of the brain, subependymal calcification, and congenital cataracts. Alternative splicing results in multiple transcript variants.[provided by RefSeq, Apr 2011] (NCBI Entrez Gene Database, 83700)

Genes (8):
- F2RL2 (coagulation factor II thrombin receptor like 2)
- ITGAM (integrin subunit alpha M)
- ITGAX (integrin subunit alpha X)
- JAM2 (junctional adhesion molecule 2)
- PARD3 (par-3 family cell polarity regulator)
- PICK1 (protein interacting with PRKCA 1)
- TJP1 (tight junction protein 1)
- UBC (ubiquitin C)

Link: http://www.ncbi.nlm.nih.gov/gene/83700
